Transcription factor: OLIG1 (oligodendrocyte transcription factor 1)
Species: Homo sapiens
Database: ChEA3 tissue library, retina
Content: genes co-expressed with the factor in samples of this tissue

Co-expressed genes (300):
GPR50, NEUROD6, TNXA, OLIG3, POU3F4, AMBN, GLRA4, THRB, CABP7, GFY, TRPC5, PHOX2A, RP11-88I21.1, KRTAP4-1, NPFFR2, TMEM31, CACNG6, DBX1, GNG8, IGFBPL1, SERPINI2, HOXB1, NTS, EPHA7, PCDHB2,
CHRNA5, RP11-640I15.2, PCDHGB6, RP11-746M1.2, VXN, RP11-561C5.1, SYT4, SUSD2, DLL3, HOXC4, NIFKP8, SOX21, INSM1, SERAC1, HMGN1P32, NXPH4, SSTR2, RPL18P11, SSX19P, ZHX1, EIF2AK3, HOXB8, GRK3, HOXA1, AC018641.7,
RP11-290L1.6, GALP, AC090774.2, PHF21B, PRKCG, STRADB, CDK5R1, RP11-156J23.1, P2RX2, PPP1R17, RP1-138B7.6, CIB4, RP11-78F17.3, NPHS1, RP1-188K17.2, ROBO2, ACTRT2, IFT57, RCOR2, REM2, KCNH6, DPP3P2, TMEM132E, RND2, GPC3,
RP1-73A14.2, TRBV4-3, PCDHB16, RP11-350D17.3, CHRNB4, BTG2, DLK1, CYP26A1, KIRREL2, GABBR2, CBFA2T3, SVBP, GDPD1, CHODL, POM121L9P, RP11-83M16.4, AL109927.1, FGF4, DUXAP11, MRPL50P1, AF196972.4, RP11-363G10.3, SIM1, RP11-344E13.1, H1-0,
NHLH1, DUTP4, ELOCP20, PLP1, EGR2, NTF3, EVX2, PAX7, CTD-2005D20.1, PEG10, RP11-366M4.19, SCARB2, TXNP4, SKA2, PRODH2, OLIG2, CPT1B, ARID3B, RP4-595K12.2, PRDM1, TCEAL7, HMGN1P33, PCDHA6, SYNGR4, MCC,
OR8G3, CCDC183, LMAN1, DPP10, TP53INP2, SULT1E1, EIF3IP1, FOXG1, TCAF1, RP11-392A14.9, PLPPR4, SLC6A5, RP11-135M8__A.1, KHDC3L, ARMCX1, OR4G3P, MARK3, SYT7, RYBP, RP13-585F24.1, SIRT1, HRC, CLXN, TLR9, CILK1,
SHD, KLHL15, VEZF1, KDM3A, HIC2, PFKFB4, RP11-380I10.2, ARSF, KB-1125A3.13, ELAPOR2, TRAK2, RHOXF1P2, ANO1, TRBV2, UBE2V2, GSE1, CASP3, RP11-83M16.3, RP11-580J4.1, ZBTB18, EIF1B, CH17-8C20.5, OTOF, SCG3, UBA5,
TAF7, CBX8, HMGN1P13, LBX1, DCX, RSL24D1P5, RNF38, CTC-412M14.6, MYCL, XKR7, ARL5B, CPXM1, CDKN2AIP, LHX5, SLC22A23, ARPP19, MAOA, TBX10, KLF13, PAGR1, RHOT1, PRKRA, BACE1, LCA5, SIGLEC28P,
DLG3, ASNSP3, GRIN2D, TRAPPC13P1, ARHGEF25, DACH1, NLK, OR7L1P, YPEL1, ZNF689, OR4G1P, LLNLF-191C12.1, SH2D3C, COIL, C20orf96, ADAMTS20, BNIP3P19, CPLX2, BNIP3, CTD-2224J9.8, ING3, TFAMP1, SH2D7, TRAV2, NR1D2,
IFNL2, SLC16A9, INS-IGF2, KCNK3, AZIN1, RNMT, SH3BGRL2, ATP6V1G1, YWHAZ, FOXA2, ZNF134, TLK2, KIF12, UBA2, CBX1, GNAS, ODAD4, LHX4, TBC1D26, MLLT11, VBP1, RIOK3, TRIP4, RP11-540B6.3, TARS3,
CELF3, NINL, CNGA3, GABRQ, CHRNA1, ANP32A, TMSB4XP6, PBX2, CCDC6, CERKL, CNOT7, RGPD2, AL008723.1, C1orf52, CH17-140K24.5, CTNND2, STMN4, KLF2P1, LSM14A, INSIG2, DCTN4, TRIM62, RBMX, MYCLP1, RBP4,
PCNP, EYA2, GPR62, XCL1, BCOR, APBB3, ARMCX3, RERG, KCNN1, FAM234B, JAKMIP3, DNAJC12, HSF2, TP53INP1, ZNF776, RP11-115N12.1, DCT, FAM162A, H3-3B, SMIM22, TLCD3B, MT-ND2, DNAJB5, IGLJ5, BMS1P13
